phagosome acidification
Rattus norvegicus, Gene Ontology annotations

Any process that reduces the pH of the phagosome, corresponding to an increase in hydrogen ion concentration.

Identifier: GO:0090383
Synonyms: phagosomal acidification
Parent terms: is a intracellular pH reduction; part of phagosome maturation
Aspect: biological process
Evidence codes: IEA electronic annotation; ISO sequence orthology; ISS sequence or structural similarity

Genes annotated directly (6):
- Rab20 (RAB20, member RAS oncogene family): involved in, IEA; ISO
- Rab38 (RAB38, member RAS oncogene family): involved in, IEA; ISO
- Rab39a (RAB39A, member RAS oncogene family): involved in, IEA; ISO
- Rab7a (RAB7A, member RAS oncogene family): involved in, ISS; ISO
- Slamf8 (SLAM family member 8): acts upstream of or within, ISO
- Slc4a7 (solute carrier family 4 member 7): involved in, ISO
